Organism: Homo sapiens
Source: DisGeNET, all sources
Class: Disease or Syndrome

Score below 0.1, mostly text-mined (26):
CD34, ACVR2B, AGT, ANXA1, STS, CMKLR1, EPO, F2, FGFR1, GDF10, NR3C1, MAPT, OLR1, PRKAA1, PRKAA2, PRKAB1, ROBO1, SLIT2, ADIPOQ, CAMKK2, PYCARD, UBQLN1, SRGAP1, NLRP3, MIR376C,
MIR499A

Disease: Neonatal Hypoxic Ischemic Encephalopathy
UMLS: C3898147
